GO term: nuclear chromosome
Species: Sus scrofa
Database: Gene Ontology annotations
Description: A chromosome that encodes the nuclear genome and is found in the nucleus of a eukaryotic cell during the cell cycle phases when the nucleus is intact.
Identifier: GO:0000228
Parent terms: is a chromosome; part of nuclear lumen
Child terms with annotated genes: condensed nuclear chromosome (55); GINS complex (5); Swr1 complex (13); Barr body (3); nuclear origin of replication recognition complex (7); perichromatin fibrils (4); epsilon DNA polymerase complex (4); Ino80 complex (13); Swi5-Sfr1 complex (2); Slx1-Slx4 complex (2); Set3 complex (2); nuclear replication fork (37); Rpd3L-Expanded complex (2); Sin3-type complex (10); CMG complex (7)
Aspect: cellular component
Evidence codes: IBA biological aspect of ancestor; IEA electronic annotation

Genes annotated directly (5):
- IK (IK cytokine): colocalizes with, IEA
- NCAPD2 (non-SMC condensin I complex subunit D2): colocalizes with, IEA
- SPIDR (scaffold protein involved in DNA repair): is active in, IBA | located in, IEA
- TOP2A (DNA topoisomerase II alpha): colocalizes with, IEA
- EME1 (essential meiotic structure-specific endonuclease 1): is active in, IEA

Genes annotated directly: located in, IEA (9):
- ATRX (ATRX chromatin remodeler)
- BLM (BLM RecQ like helicase)
- EXOSC9 (exosome component 9)
- FIGNL1 (fidgetin like 1)
- LOC102165761 (heterogeneous nuclear ribonucleoprotein U)
- SETX (senataxin)
- SLX4 (SLX4 structure-specific endonuclease subunit)
- SMARCB1 (SWI/SNF related, matrix associated, actin dependent regulator of chromatin, subfamily b, member 1)
- SMC2 (structural maintenance of chromosomes 2)

Further genes annotated to more specific terms (155):
ORC4, CDC45, BRCA1, SYCE2, RAD21, PRPF19, TIMELESS, KMT2E, SYCP2, PRIM1, RPA1, POLE, PLK1, A0A5G2R093, TEX11, DNMT3L, SHOC1, H2AX, POLE3, RCC1, DHX9, SLC5A8, WAPL, HELB, ANP32E,
SMARCAL1, IHO1, GINS1, RUVBL2, SMC3, BRMS1, ACTR5, ORC5, UCHL5, ZRANB3, ACTL6A, FKBP6, SMARCA5, NUFIP1, SMARCA4, ING3, RAD1, POLD3, SLX1A, HLTF, TIPIN, NOL6, SYCP3, RUVBL1, HORMAD1,
CHMP1A, SFR1, TWNK, SETD5, BRD8, MCM5, SYCE1, MUS81, TRIM24, DMAP1, KASH5, BRMS1L, ACTR6, BCAS2, PRIM2, TEX12, PHF12, LRIF1, MSH4, ING2, POLD2, SIN3A, TFPT, ZMIZ2, BRD4,
SYCE3, HDAC2, CCNB1IP1, RAD51C, WDHD1, POLA2, SWI5, SMCHD1, GINS2, POLD4, ORC3, KAT5, NEK2, POLD1, TONSL, MACROH2A2, BAZ1B, MCM10, TREX1, SRCAP, ZNHIT1, POLA1, MCRS1, STAG3, POLE2,
REC8, LRWD1, LRPPRC, INO80, SMC1B, RAD50, PSMC3IP, HORMAD2, ORC2, CFDP1, BRCA2, SIN3B, RAD9B, XPA, TOPBP1, VPS72, XRCC3, INO80D, SMC4, MEI4, C1H14orf39, CDX2, CHEK1, SYCP1, SYCE1L,
MMS22L, NCAPG2, LOC100623116, INO80B, ETAA1, SMARCAD1, REV1, SYCP2L, INO80C, TUBG2, GINS4, PARP1, RRS1, RPA2, EP400, GINS3, INO80E, NFRKB, RPA3, MCM7, ORC6, RAD9A, ORC1, DMC1, EME2,
HUS1, ING1, SAP130, POLE4, MCM3
